Phenotype: Abnormal class-switched memory B cell proportion
Species: Homo sapiens
Database: Human Phenotype Ontology gene annotations
Description: A deviation of the normal proportion of class-switched memory B cells (CD19+/CD27+/IgM-/IgD-) in circulation relative to the total number of B cells. Marginal zone B cells undergo limited somatic hypermutation and produce high-affinity IgM and some IgG, whereas class-switched memory B cells synthetize IgG, IgM, and IgA.
Identifier: HP:0030386
Synonyms: Abnormal proportion of CD19+CD27+IgD- cells; Abnormal proportion of class-switched memory B cells
Parent terms: is a Abnormal memory B cell proportion
Child terms with annotated genes: Decreased class-switched memory B cell proportion (23)

Genes in whose patients this phenotype was looked for and not seen (1):
- MAN2B2 (mannosidase alpha class 2B member 2): Congenital disorder of glycosylation, type 1EE (OMIM:621140, 0/1)

Further genes annotated to more specific terms (23):
CD19, CD40LG, CTNNBL1, FNIP1, HYOU1, ICOS, ICOSLG, IKZF2, IL21, IL6R, IRF2BP2, IRF4, ITPR3, LCP2, LRBA, MAP3K14, PIK3CD, PLCG2, PRKCD, PTCRA, REL, SOCS1, TET2
